# peptidyl-cysteine oxidation (GO:0018171)

Organism: Homo sapiens
Source: miEAA, GO Annotations indirect mature

microRNAs (81):
hsa-miR-106b-5p, hsa-miR-1290, hsa-miR-1304-5p, hsa-miR-136-5p, hsa-miR-155-5p, hsa-miR-15a-5p, hsa-miR-15b-5p, hsa-miR-17-5p, hsa-miR-181a-5p, hsa-miR-193b-3p, hsa-miR-199a-5p, hsa-miR-199b-5p, hsa-miR-20a-5p, hsa-miR-20b-5p, hsa-miR-219b-3p, hsa-miR-23b-3p, hsa-miR-26a-5p, hsa-miR-296-5p, hsa-miR-302f, hsa-miR-30c-2-3p, hsa-miR-3116, hsa-miR-3129-3p, hsa-miR-3146, hsa-miR-3161, hsa-miR-3163,
hsa-miR-3167, hsa-miR-320a-3p, hsa-miR-362-5p, hsa-miR-3672, hsa-miR-3690, hsa-miR-374a-5p, hsa-miR-374b-5p, hsa-miR-375-3p, hsa-miR-378a-3p, hsa-miR-378j, hsa-miR-383-5p, hsa-miR-4292, hsa-miR-4302, hsa-miR-4308, hsa-miR-4633-5p, hsa-miR-4638-3p, hsa-miR-4676-5p, hsa-miR-4698, hsa-miR-4743-5p, hsa-miR-4781-3p, hsa-miR-497-3p, hsa-miR-5008-5p, hsa-miR-500b-5p, hsa-miR-501-5p, hsa-miR-515-5p,
hsa-miR-519d-3p, hsa-miR-519e-5p, hsa-miR-548aa, hsa-miR-548ap-3p, hsa-miR-548as-3p, hsa-miR-548at-3p, hsa-miR-548at-5p, hsa-miR-548ay-3p, hsa-miR-548t-3p, hsa-miR-5583-5p, hsa-miR-575, hsa-miR-590-3p, hsa-miR-599, hsa-miR-607, hsa-miR-6089, hsa-miR-6505-3p, hsa-miR-653-5p, hsa-miR-6724-5p, hsa-miR-6761-5p, hsa-miR-6765-5p, hsa-miR-6773-5p, hsa-miR-6791-5p, hsa-miR-6807-5p, hsa-miR-6839-5p, hsa-miR-6864-3p,
hsa-miR-8063, hsa-miR-873-3p, hsa-miR-874-5p, hsa-miR-876-5p, hsa-miR-877-5p, hsa-miR-93-5p
